RNA polymerase II cis-regulatory region sequence-specific DNA binding
Saccharomyces cerevisiae S288C, Gene Ontology annotations

Binding to a specific upstream regulatory DNA sequence (transcription factor recognition sequence or binding site) located in cis relative to the transcription start site (i.e., on the same strand of DNA) of a gene transcribed by RNA polymerase II.

Identifier: GO:0000978
Parent terms: is a RNA polymerase II transcription regulatory region sequence-specific DNA binding; is a cis-regulatory region sequence-specific DNA binding
Child terms with annotated genes: RNA polymerase II cis-regulatory region sequence-specific DNA binding, bending (1)
Aspect: molecular function
Evidence codes: IBA biological aspect of ancestor; IDA direct assay; IEA electronic annotation; IMP mutant phenotype; IPI physical interaction

Genes annotated directly (67):
- ABF1 (DNA-binding protein ABF1): enables, IDA PMID:27016735; IDA PMID:7663308
- ADR1 (DNA-binding transcription factor ADR1): enables, IDA PMID:10536147; IDA PMID:12748191; IDA PMID:1448103; IDA PMID:1899286; 4 more
- AFT2 (Aft2p): enables, IDA PMID:16024809
- ARR1 (Arr1p): enables, IDA PMID:18593383
- AZF1 (Azf1p): enables, IDA PMID:11839825; IDA PMID:16467472; IMP PMID:16467472; IBA
- BAS1 (Bas1p): enables, IDA PMID:1495962; IDA PMID:2683089; IBA
- CAT8 (DNA-binding transcription factor CAT8): enables, IDA PMID:10540293; IDA PMID:11405098; IDA PMID:14685767
- CBF1 (Cbf1p): enables, IDA PMID:7891681; IDA (has input MET16) PMID:8665859; IDA PMID:9894911
- CUP2 (Cup2p): enables, IDA PMID:2653812; IDA PMID:2674688; IDA PMID:3052856; IBA
- CUP9 (Cup9p): enables, IDA PMID:9427760; IBA
- ECM22 (Ecm22p): enables, IDA PMID:11533229; IEA
- FHL1 (Fhl1p): enables, IDA PMID:27016735
- FKH1 (forkhead family transcription factor FKH1): enables, IDA PMID:10894548; IDA PMID:11562353; IBA
- FLO8 (pseudo): enables, IDA PMID:12024012
- FZF1 (Fzf1p): enables, IDA PMID:10234785; IMP PMID:10234785; IDA (part of cyanamide metabolic process; part of positive regulation of transcription by RNA polymerase II) PMID:35809138
- GAL4 (galactose-responsive transcription factor GAL4): enables, IDA PMID:3886158; IBA
- GCN4 (amino acid starvation-responsive transcription factor GCN4): enables, IDA (occurs at SO:0001842) PMID:1473154; IDA (occurs at SO:0001842) PMID:1939099; IDA (occurs at SO:0001842) PMID:2204805; IDA (occurs at SO:0001842) PMID:3532321; 2 more
- GCR1 (transcription regulator GCR1): enables, IDA PMID:10455229; IDA PMID:12655409; IDA PMID:1588965; IMP PMID:1588965; 5 more
- GIS1 (histone demethylase GIS1): enables, IDA PMID:12799368
- GLN3 (nitrogen-responsive transcriptional regulator GLN3): enables, IDA PMID:7608102; IBA
- HAP1 (Hap1p): enables, IDA PMID:3030565; IDA PMID:9118994; IBA
- HAP2 (transcription activator HAP2): contributes to, IDA PMID:7828851
- HAP3 (Hap3p): contributes to, IDA PMID:7828851; IBA
- HAP5 (Hap5p): contributes to, IDA PMID:7828851; IBA
- HMS1 (Hms1p): enables, IDA (has input MEP2) PMID:39756762; IBA
- HTZ1 (histone H2AZ): enables, IDA PMID:19834540
- INO2 (Ino2p): contributes to, IDA (part of positive regulation of transcription by RNA polymerase II) PMID:8195172
- INO4 (Ino4p): contributes to, IDA (part of positive regulation of transcription by RNA polymerase II) PMID:8195172
- LAP3 (bleomycin hydrolase): enables, IDA PMID:8063738
- LYS14 (Lys14p): enables, IDA PMID:9701810
- MCM1 (transcription factor MCM1): enables, IDA PMID:12738768; IDA PMID:1752436; IDA PMID:2673922; IBA
- MED8 (RNA polymerase II mediator complex subunit MED8): enables, IDA PMID:12054864
- MIG1 (transcription factor MIG1): enables, IDA PMID:12239282; IDA PMID:8114729; IDA PMID:9832517; IBA
- MIG2 (Mig2p): enables, IDA PMID:8756637; IDA PMID:9832517; IBA
- MIG3 (Mig3p): enables, IDA PMID:12239282; IDA PMID:9832517; IBA
- MOT3 (Mot3p): enables, IDA (has input ANB1) PMID:10982825; IDA PMID:9611199; IBA
- NRG1 (transcriptional regulator NRG1): enables, IDA PMID:10022891; IDA PMID:17023428; IBA
- OAF1 (oleate-activated transcription factor OAF1): contributes to, IDA (part of cellular response to oleic acid; has input POT1; has input POX1) PMID:9288897; IMP (part of cellular response to oleic acid; has input POT1; has input POX1) PMID:9288897
- PDC2 (Pdc2p): enables, IDA PMID:22404710
- PDR3 (drug-responsive transcription factor PDR3): enables, IDA PMID:8798494
- PDR8 (Pdr8p): enables, IDA PMID:12529331
- PHO2 (Pho2p): enables, IDA PMID:2664469; IBA
- PIP2 (oleate-activated transcription factor PIP2): contributes to, IDA (part of cellular response to oleic acid; has input POT1; has input POX1) PMID:9288897; IMP (part of cellular response to oleic acid; has input POT1; has input POX1) PMID:9288897
- POG1 (Pog1p): enables, IDA (part of sporulation resulting in formation of a cellular spore; has input IME1) PMID:22959267
- PUT3 (Put3p): enables, IDA PMID:1986247; IDA PMID:8846888
- RDS2 (gluconeogenesis transcription factor RDS2): enables, IDA PMID:17875938
- REB1 (DNA-binding protein REB1): enables, IDA PMID:2361590
- RFX1 (Rfx1p): enables, IDA PMID:9741624; IBA
- RGM1 (Rgm1p): enables, IEA
- RGT1 (Rgt1p): enables, IDA PMID:12239282; IDA PMID:12861007; IDA PMID:8887670
- RME1 (Rme1p): enables, IDA PMID:9580682
- RPN4 (stress-regulated transcription factor RPN4): enables, IDA PMID:10350051
- SFL1 (Sfl1p): enables, IDA PMID:11399075; IDA PMID:12024012; IDA PMID:9755175; IBA
- SIP4 (Sip4p): enables, IDA PMID:11405098; IDA PMID:14685767; IDA PMID:9843506
- SKO1 (Sko1p): enables, IDA PMID:11113177; IMP PMID:11113177; IDA PMID:11500510; IDA PMID:12086627; 4 more
- SRL3 (DNA-binding protein SRL3): enables, IDA (has input CLN2) PMID:23382076; IBA
- STP1 (Stp1p): enables, IDA PMID:11212916; IBA
- STP2 (Stp2p): enables, IDA PMID:11212916; IBA
- SUM1 (Sum1p): enables, IDA PMID:12832469
- TBF1 (Tbf1p): enables, IDA PMID:20513435
- TEC1 (Tec1p): enables, IDA PMID:20118212; IBA
- THI2 (Thi2p): enables, IDA PMID:22404710; IEA
- UGA3 (Uga3p): enables, IDA PMID:12235130
- UME6 (DNA-binding transcriptional regulator UME6): enables, IDA PMID:7926768; IDA PMID:8528081; IEA
- UPC2 (Upc2p): enables, IDA PMID:11533229; IEA
- USV1 (Usv1p): enables, IEA
- YRR1 (Yrr1p): enables, IDA PMID:11909958

Genes annotated directly: enables, IBA (38):
ACA1, ACE2, ARG80, CRZ1, CST6, CYC8, DAL80, EUC1, FKH2, GAT1, GZF3, HAA1, HCM1, HMLALPHA2, HMRA2, HMS2, HOT1, HSF1, MAC1, MATALPHA2, MGA1, MSN1, NRG2, PUL4, PZF1,
RLM1, ROX1, RTG3, SKN7, SMP1, SWI5, TOD6, TOS8, TYE7, WHI5, YHP1, YOX1, ZAP1

Genes annotated directly: contributes to, IBA (5):
- XBP1 (Xbp1p)
- SWI6 (transcriptional regulator SWI6)
- MBP1 (transcription factor MBP1)
- YAR1 (Yar1p)
- SWI4 (SBF complex DNA-binding subunit SWI4)

Genes annotated directly: enables, IEA; IBA (4):
- RSF2 (Rsf2p)
- SDD4 (Sdd4p)
- TDA9 (Tda9p)
- YGR067C (uncharacterized protein)

Complexes and other annotated entities (2):
- CYC8-TUP1 corepressor complex: enables, IPI PMID:7705659
- Transcription factor TFIIA complex: enables, IDA PMID:1546313
